# SOX3 (SRY-box transcription factor 3)

Organism: Homo sapiens
Source: ChEA3 tissue library, colon
Content: genes co-expressed with the factor in samples of this tissue

Co-expressed genes (300):
CACNG7, SCRT2, SCRT1, PHF21B, DCX, CELF3, GDF3, SLC32A1, RP11-216N14.5, TRAPPC13P1, NKAIN1, SEMA5B, FNDC5, HES5, TUBA1A, FGFBP3, MEGF10, FAM181A, PLPPR3, NHLH1, TUBB2B, IGLON5, UNCX, PAX7, GPC2,
DPYSL4, GDAP1L1, STMN4, TTYH1, BTBD17, PAX3, ELAVL3, NSG2, RHBDL3, IRX1, CRMP1, VANGL2, ADGRA1, TMSB15A, DPYSL5, SPSB4, NEUROD4, ROBO3, LRRC4B, MAP6, CAMKV, IGFBPL1, GSX2, NKAIN4, GNG3,
CNTN2, LBX1, TAGLN3, RCOR2, GPR50, SLC6A5, PDZD4, MAGEL2, CELSR2, CRB2, IGDCC3, TMEM196, ZIC4, P2RX3, NCAN, FABP7, CNTFR, DCC, ZIC3, PTF1A, TMEM151B, CCDC184, CRABP1, PTPRZ1, SEPTIN3,
STMN2, WNT7A, ACTL6B, PAX6, LAMP5, CHRNA4, SLC17A6, GPR173, ST8SIA2, NEUROG1, MSI1, SLIT1, APLP1, INA, CRYGC, SYT4, SDK2, TKTL1, NEUROG2, KIF5C, PCBP4, ARK2C, MAGED4B, BSN, GAP43,
APC2, CRYGFP, CRYGEP, WNT7B, KIF1A, MAP2, SYT2, PCDH8, LRRN1, HOXC10, CRYGD, SLC7A3, RFX4, NUDT10, NCAM1, KIF5A, SCUBE2, SLITRK1, CCDC140, ATP1A3, POU3F3, GAD2, SOX1, PLP1, MGAT5B,
BEX1, FBLL1, NACAD, PIANP, ZIC1, ASTN1, MEX3A, SBK1, ARHGAP33, HOXB1, DLL3, CTNND2, ELAVL4, FIMP1, MYT1, MLLT11, NHLH2, GPM6B, PPP1R17, ZNF423, SALL2, POU4F1, NES, POU3F2, RAB6B,
RND2, CERS1, EFNB3, GRIA2, RGMA, C6orf118, CENPVL1, RP11-141O19.1, STOX2, FAM131B, SALL1, RGS8, BRSK1, MAGED4, LHX5, SOX2, SYT11, IRX3, DISP3, LRRC55, RIMS3, TFAP2B, FAM219A, TMEM185AP1, CCDC160,
FEZ1, ZDHHC22, KCNC1, DNER, PNMA8A, HDAC6, GDI1, DBX2, PAK3, AFF2, ANOS1, TAFA5, XKR7, RAB3C, LLGL1, TLCD3B, RP11-546B8.6, TUBB3, PRR36, KLHDC8A, DRD2, NUDT11, SHISA7, CADM4, CTSLP4,
BRSK2, CACNG4, EPHB1, MEIS3, CNIH2, EPHA3, MSANTD3-TMEFF1, NLGN3, PJA1, KRTAP21-1, EFS, ASIC4, CSPG5, LL0XNC01-240C2.1, SRRM4, SMOC1, NAP1L3, WASF3, ENO2, DLG4, GAL3ST3, NREP, GAREM2, FZD10, LINGO1,
MAGED1, OTP, RP3-403A15.5, HS6ST1, MAPK8IP2, TUBB4A, RTL5, PTPRS, TTBK1, NEFL, MRPL9P1, OR7E101P, FGD1, SLC1A2, VSTM2L, ZMYM3, PPFIA4, CDH4, ADD2, ROBO2, DMRTC1B, RPL10, C14orf132, ARNT2, KIF3C,
NNAT, PRSS3P2, SV2A, PAX2, C1QL4, KLHL1, OR4A11P, DBX1, CPXM1, NYAP1, ECEL1, B4GALNT4, ADCYAP1R1, HRH3, FAM171A2, CDH20, CASKIN1, DNAJB5, MTCL3, ANKRD6, KIF21B, NLGN2, MAGED2, INSM1, PABPC1L2B,
CELSR3, CSRNP3, PCDHGB6, KRTAP10-7, CDKN1C, TUBB, L1CAM, CARMIL3, CLCN4, BOC, ANKRD13B, SLC35F1, AC009336.19, TCEAL7, ABAT, TMEFF1, TH, IRX5, AC104131.1, GRM2, FAM181B, GREB1, CENPVL3, NDNF, SNAP25
